Structure: transmedullary neuron
Species: Drosophila melanogaster
Database: Alliance of Genome Resources curated wild-type expression
Description: An intrinsic columnar neuron of the optic lobe whose cell body lies in the distal cortex of the medulla and that projects through the medulla and optic chiasm into the lobula. All neurons arborize in the lobula and most, but not all, in the medulla (Fischbach and Dittrich, 1989).
Identifier: FBbt:00003788
Synonyms: Tm; Tm neuron
Parent terms: is a optic lobe intrinsic columnar neuron
Child terms with annotated genes: transmedullary neuron Tm5 (15); transmedullary neuron Tm15 (1); transmedullary neuron Tm22 (1); transmedullary neuron Tm27 (2); transmedullary Y neuron (17); wide field transmedullary neuron (15); narrow field transmedullary neuron (26); transmedullary neuron Tm3b (2); transmedullary neuron Tm4a (1); transmedullary neuron ChaTmnew1 (1); transmedullary neuron ChaTmnew2 (1); transmedullary neuron ChaTmnew3 (1); transmedullary neuron vGlutTmnew1 (1); transmedullary neuron Tm3-6 (2)

Genes expressed here (2):
- VGAT (Vesicular GABA Transporter): (adult stage, immunohistochemistry) PMID:20435823
- Vsx1 (Visual system homeobox 1): (pupal stage P6, in situ reporter) PMID:28533086; (pupal stage P5, in situ reporter) PMID:28533086

Further genes annotated to more specific terms (34):
- DIP-delta (Dpr-interacting protein delta)
- CG11155 (uncharacterized protein)
- nAChRbeta1 (nicotinic Acetylcholine Receptor beta1)
- vvl (ventral veins lacking)
- nAChRbeta2 (nicotinic Acetylcholine Receptor beta2)
- kn (knot)
- Wnt4 (Wnt oncogene analog 4)
- VGlut (Vesicular glutamate transporter)
- DIP-eta (Dpr-interacting protein eta)
- nAChRalpha2 (nicotinic Acetylcholine Receptor alpha2)
- dac (dachshund)
- sdk (sidekick)
- DIP-theta (Dpr-interacting protein theta)
- Rdl (Resistant to dieldrin)
- NetB (Netrin-B)
- ct (cut)
- DIP-epsilon (Dpr-interacting protein epsilon)
- KaiR1D (Kainate-type ionotropic glutamate receptor subunit 1D)
- DIP-beta (Dpr-interacting protein beta)
- oc (ocelliless)
- Bicra (BRD4 interacting chromatin remodeling complex associated protein)
- toy (twin of eyeless)
- Grik (grik)
- CG42458 (uncharacterized protein)
- DIP-zeta (Dpr-interacting protein zeta)
- ey (eyeless)
- DIP-gamma (Dpr-interacting protein gamma)
- ap (apterous)
- nAChRalpha7 (nicotinic Acetylcholine Receptor alpha7)
- ChAT (Choline acetyltransferase)
- clumsy (clumsy)
- ort (ora transientless)
- nAChRalpha1 (nicotinic Acetylcholine Receptor alpha1)
- GluClalpha (Glutamate-gated chloride channel subunit alpha)
